RNA splicing
Schizosaccharomyces pombe, Gene Ontology annotations

The process of removing sections of the primary RNA transcript to remove sequences not present in the mature form of the RNA and joining the remaining sections to form the mature form of the RNA.

Identifier: GO:0008380
Parent terms: is a RNA processing
Child terms with annotated genes: RNA splicing, via transesterification reactions (157); RNA splicing, via endonucleolytic cleavage and ligation (7)
Aspect: biological process
Evidence codes: IBA biological aspect of ancestor; IEA electronic annotation

Genes annotated directly (3):
- wbp4 (WW domain-binding protein 4): involved in, IBA
- mnh1 (protein mago nashi): involved in, IEA; IBA
- rbm8 (RNA-binding protein): involved in, IBA

Genes annotated directly: involved in, IEA (7):
- snp27 (U4/U5/U6 small nuclear ribonucleoprotein complex subunit)
- slu7 (splicing factor Slu7)
- prp4 (serine/threonine protein kinase Prp4)
- prp31 (U4/U6-U5 snRNP complex subunit Prp31)
- prp40 (U1 snRNP-associated protein Prp40)
- smd2 (Sm snRNP core protein Smd2)
- prp18 (U5 snRNP-associated protein Prp18)

Further genes annotated to more specific terms (154):
aar2, bis1, bpb1, brr2, cay1, cbc2, cdc28, cdc5, cip1, cip2, cwf10, cwf11, cwf12, cwf14, cwf15, cwf16, cwf18, cwf19, cwf2, cwf20, cwf21, cwf22, cwf23, cwf24, cwf25,
cwf26, cwf28, cwf29, cwf3, cwf4, cwf5, cwf7, cxr1, cyp1, cyp7, cyp8, dbp2, dbr1, dim1, dre4, dsk1, fal1, frg1, gem6, gem7, gem8, gih35, gpl1, hub1, ini1,
lea1, lin1, lsm2, lsm3, lsm4, lsm5, lsm6, lsm7, lsm8, luc7, msl1, mtf2, mtl16, mug161, mug174, ntr1, ntr2, prp1, prp10, prp11, prp12, prp16, prp17, prp19, prp2,
prp22, prp24, prp28, prp3, prp38, prp39, prp43, prp45, prp5, pwi1, rbm10, rbm17, rna4, rns1, rsd1, rtf2, saf1, saf2, saf3, saf4, saf5, sap10, sap114, sap14, sap145,
sap18, sap49, sap61, sap62, sde2, sen15, sen2, sen34, sen54, sgt1, smb1, smd1, smd3, sme1, smf1, smg1, smn1, snu13, snu23, snu66, spf30, spf31, spf38, SPOM_SPAC1952.06C, SPOM_SPAC222.18,
SPOM_SPAC22E12.02, SPOM_SPAC22H10.05C, SPOM_SPAC25G10.01, SPOM_SPAC30D11.14C, SPOM_SPBC11C11.01, SPOM_SPBC428.12C, SPOM_SPBP4H10.16C, spp42, srp1, syf2, tcg1, tls1, tpt1, trl1, uaf2, uap2, uap56, ubp10, usp101, usp102, usp103, usp107, usp108, usp109, wdr83,
whi2, xap5, yip11, yip12
